# Noonan syndrome 10

Organism: Danio rerio
Source: Alliance of Genome Resources disease annotations
Evidence codes: IEA electronic annotation

A Noonan syndrome that has material basis in heterozygous mutation in the LZTR1 gene on chromosome 22q11.

Associated genes (1):
- lztr1 (leucine zipper like post translational regulator 1): implicated via orthology, IEA based on LZTR1 (Hsa), Lztr1 (Mmu)

Identifier: DOID:0060588
Synonyms: AUTOSOMAL RECESSIVE NOONAN-LIKE SYNDROME DUE TO COMPOUND HETEROZYGOUS VARIANTS IN LZTR1; NS10
Parent terms: is a autosomal dominant disease; is a Noonan syndrome
